Organism: Aspergillus nidulans FGSC A4
Source: Gene Ontology annotations
Aspect: biological process
Evidence codes: IEA electronic annotation

Genes annotated directly (1):
- schA (serine/threonine protein kinase SCH9): involved in, IEA

GO term: positive regulation of ribosomal protein gene transcription by RNA polymerase II
Any process that increases the frequency, rate or extent of the synthesis of RNA from ribosomal protein genes mediated by RNA polymerase II.
Identifier: GO:0060963
Synonyms: positive regulation of ribosomal protein gene transcription from RNA polymerase II promoter
Parent terms: is a positive regulation of transcription by RNA polymerase II; is a regulation of ribosomal protein gene transcription by RNA polymerase II
